larval odd neuron of the calyx
Drosophila melanogaster, Alliance of Genome Resources curated wild-type expression

Neuron of the larval brain that forms postsynaptic terminals in the mushroom body calyx and presynaptic ones in the posterior inferior protocerebrum (CPM) (Larsen et al., 2006; Slater et al., 2015). It expresses odd skipped (Larsen et al., 2006) and it is cholinergic (Slater et al., 2015; Eichler et al., 2017). There are three of these cells per hemisphere, two extending contralaterally and one remaining ipsilateral (Slater et al., 2015).

Identifier: FBbt:00111631
Synonyms: larval Odd neuron of the calyx
Parent terms: is a supraesophageal ganglion neuron; is a larval mushroom body output neuron; is a primary interneuron; is a larval cholinergic neuron

Genes expressed here (2):
- odd (odd skipped): (second instar larval stage, in situ reporter) PMID:25653345; (second instar larval stage, in situ reporter) PMID:23749685; 1 more
- Gfrl (Glial cell line-derived neurotrophic family receptor-like): (third instar larval stage, in situ reporter) PMID:29549237
